Gene set: TG(24:0/o-18:0/20:2n6)
Species: Homo sapiens
Database: Harmonizome dataset HMDB Metabolites of Enzymes
Link: http://www.hmdb.ca/metabolites/HMDB47712
Set type: metabolite
Association: protein-metabolite associations by manual literature curation
Measurement: association by literature curation

Genes (34):
- DGAT2 (diacylglycerol O-acyltransferase 2)
- APOE (apolipoprotein E)
- APOA5 (apolipoprotein A5)
- CES1 (carboxylesterase 1)
- PNPLA4 (patatin like domain 4, phospholipase and triacylglycerol lipase)
- CEL (carboxyl ester lipase)
- LIPG (lipase G, endothelial type)
- MGLL (monoglyceride lipase)
- LPL (lipoprotein lipase)
- PNLIPRP2 (pancreatic lipase related protein 2 (gene/pseudogene))
- APOA1 (apolipoprotein A1)
- MOGAT3 (monoacylglycerol O-acyltransferase 3)
- APOC3 (apolipoprotein C3)
- LIPF (lipase F, gastric type)
- LIPE (lipase E, hormone sensitive type)
- PNLIPRP1 (pancreatic lipase related protein 1)
- PNPLA3 (patatin like domain 3, 1-acylglycerol-3-phosphate O-acyltransferase)
- MTTP (microsomal triglyceride transfer protein)
- APOB (apolipoprotein B)
- DGAT1 (diacylglycerol O-acyltransferase 1)
- MOGAT2 (monoacylglycerol O-acyltransferase 2)
- LIPC (lipase C, hepatic type)
- PLB1 (phospholipase B1)
- SLC27A1 (solute carrier family 27 member 1)
- CPT1A (carnitine palmitoyltransferase 1A)
- P4HB (prolyl 4-hydroxylase subunit beta)
- APOA4 (apolipoprotein A4)
- CETP (cholesteryl ester transfer protein)
- LIPA (lipase A, lysosomal acid type)
- CPT2 (carnitine palmitoyltransferase 2)
- CD36 (CD36 molecule (CD36 blood group))
- CPT1B (carnitine palmitoyltransferase 1B)
- PNLIP (pancreatic lipase)
- MOGAT1 (monoacylglycerol O-acyltransferase 1)
